microRNA set: Sumo1
Species: Mus musculus
Database: miEAA, TransmiR Transcription factors precursor

microRNAs (2):
mmu-mir-101c mmu-mir-6236
